Organism: Schizosaccharomyces pombe
Source: Gene Ontology annotations
Aspect: cellular component
Evidence codes: IBA biological aspect of ancestor

Genes annotated directly (1):
- mpc2 (pyruvate transmembrane transporter Mpc2): part of, IBA

Further genes annotated to more specific terms (29):
mge1, mgr2, tim10, mgr3, mic10, tim17, ssc1, pam17, mic19, tim14, dlp1, tim16, tim22, mmp1, tim21, ina17, yta12, mic26, mib1, mic60, mmp2, yme1, tim54, ina22, tim50,
tim23, tim44, sdh3, dps1

GO term: inner mitochondrial membrane protein complex
Any protein complex that is part of the inner mitochondrial membrane.
Identifier: GO:0098800
Parent terms: is a membrane protein complex; is a mitochondrial protein-containing complex; part of mitochondrial inner membrane
Child terms with annotated genes: PAM complex, Tim23 associated import motor (6); TIM23 mitochondrial import inner membrane translocase complex (11); m-AAA complex (1); i-AAA complex (2); heterotetrameric polyprenyl diphosphate synthase complex (2); mitochondrial inner membrane peptidase complex (2); TIM22 mitochondrial import inner membrane insertion complex (4); MICOS complex (4); MIB complex (1); INA complex (2)
